microRNA set: GO0009755 hormone mediated signaling pathway
Species: Homo sapiens
Database: miEAA, miRWalk GO mature

microRNAs (41):
hsa-let-7b-5p, hsa-miR-103a-3p, hsa-miR-1224-5p, hsa-miR-124-3p, hsa-miR-125a-3p, hsa-miR-130b-5p, hsa-miR-135a-5p, hsa-miR-148b-3p, hsa-miR-155-5p, hsa-miR-15b-5p, hsa-miR-16-5p, hsa-miR-181a-5p, hsa-miR-183-5p, hsa-miR-186-5p, hsa-miR-18a-5p, hsa-miR-1914-5p, hsa-miR-192-5p, hsa-miR-193b-3p, hsa-miR-195-5p, hsa-miR-197-3p, hsa-miR-21-5p, hsa-miR-215-5p, hsa-miR-218-5p, hsa-miR-23a-3p, hsa-miR-26b-5p,
hsa-mir-31, hsa-miR-31-5p, hsa-miR-320a-3p, hsa-miR-330-3p, hsa-miR-335-5p, hsa-miR-34a-5p, hsa-miR-372-3p, hsa-miR-373-3p, hsa-miR-375-3p, hsa-miR-489-3p, hsa-miR-503-5p, hsa-miR-615-3p, hsa-miR-877-5p, hsa-miR-92b-3p, hsa-miR-93-3p, hsa-miR-93-5p
